Gene set: PMC2742312-1479-7364-3-3-221-S3.PDF-308-GLIS2 GLIS2
Species: Homo sapiens
Database: Enrichr library Rummagene transcription factors
Study: PMC2742312
Set type: gene sets mined from supplementary tables of open-access papers
Resource: https://rummagene.com/

Genes (21):
- USP7 (ubiquitin specific peptidase 7)
- DEXI (Dexi homolog)
- NUDT16L1 (nudix hydrolase 16 like 1)
- FAM86B1 (family with sequence similarity 86 member B1 (gene/pseudogene))
- GLYR1 (glyoxylate reductase 1 homolog)
- CDIP1 (cell death inducing p53 target 1)
- RBFOX1 (RNA binding fox-1 homolog 1)
- HMOX2 (heme oxygenase 2)
- EEF2KMT (eukaryotic elongation factor 2 lysine methyltransferase)
- CIITA (class II major histocompatibility complex transactivator)
- HAPSTR1 (HUWE1 associated protein modifying stress responses)
- MGRN1 (mahogunin ring finger 1)
- NMRAL1 (NmrA like redox sensor 1)
- ABAT (4-aminobutyrate aminotransferase)
- ALG1L2 (ALG1 chitobiosyldiphosphodolichol beta-mannosyltransferase like 2)
- EMP2 (epithelial membrane protein 2)
- DNAJA3 (DnaJ heat shock protein family (Hsp40) member A3)
- FAM86B2 (family with sequence similarity 86 member B2)
- GRIN2A (glutamate ionotropic receptor NMDA type subunit 2A)
- ALG1 (ALG1 chitobiosyldiphosphodolichol beta-mannosyltransferase)
- PMM2 (phosphomannomutase 2)
